# TBX5 (T-box transcription factor 5)

Organism: Homo sapiens
Source: ChEA3 tissue library, cervix
Content: genes co-expressed with the factor in samples of this tissue

Co-expressed genes (300):
WFDC8, RPL3P13, RTBDN, RP11-486A14.1, HSP90AA4P, CD80, RPL23AP15, FMO3, RP11-582E3.4, CLIC4P1, AC096649.1, AC074141.1, CTD-2090I13.3, RP11-254B13.4, RP11-274E7.2, HNRNPA1P3, RPS23P2, RPL21P67, RPL7P44, ODAPH, RPL7AP73, RPL17P50, RP11-435F17.1, AF165138.7, CTB-47B11.1,
RFTN1P1, RP11-346D6.4, RPS7P10, P2RX3, RIPK3, RPL34P1, RPL21P11, MS4A4A, GS1-124K5.12, RPL7P7, TIGD3, HCN1, UGT2B15, RP3-423B22.5, HLA-DQA2, TNFSF18, IL23A, RP11-290L7.5, RP11-134F2.7, KLF3P1, RGPD1, RPL6P21, RP11-466F5.3, RP11-234A1.1, GOLGA8S,
RP11-112N23.1, RPL34P26, RPL12P13, KRTAP9-6, SDS, RPL7P23, CEACAM3, RP11-360D2.2, RP11-73B8.1, KMO, RPS18P13, C1orf210, CCR7, CTSLP2, TTYH2, RPS23P7, RP11-100N21.1, DHRS9, C8orf44, RPL21P13, RP11-30K9.1, AK9, PLA2G2D, STAT4, HLA-DOA,
RP11-731J8.1, OSCAR, TMEM273, RP11-209A2.1, RP11-188I24.1, TNNI2, FCRLA, KCNN1, GTF2H5, RPL24P8, APOBEC3A, SIGLEC15, ATP5MGL, GNGT2, HPGDS, RP11-382N13.1, RPS15AP5, CCL18, ZMYND15, ZMAT5, VNN1, RENBP, RPS3AP39, RPS12P23, RP11-1074O12.1,
GIMAP2, G6PC2, GTF2B, SLAMF1, SDHAF4, RPS12P28, AC107983.4, CLIC2, INSC, XAGE5, GPR12, C2orf15, RP11-458F8.3, MS4A1, FTH1P12, TMSB4Y, CHURC1-FNTB, RPS5P2, RP11-477G18.1, RRAGD, EIF3EP1, APELA, NPHS1, RSPH4A, CTLA4,
RP4-756H11.5, CXCL10, AC005251.3, PTCHD1, RP11-179A10.2, IL22RA2, EPSTI1, CACYBPP2, LILRA1, BTNL9, TNF, FBXO6, ZNF350, ZNF527, RALYL, PDCD6IPP2, EREG, MPHOSPH6, CTD-2179L22.1, RP11-266I3.1, SLC4A8, RP3-393E18.1, KBTBD8, RSAD2, CCL7,
CST7, CASP5, C4orf33, SLAMF7, CABP7, RP11-699A7.1, TXNP7, AC002486.2, TRAV12-3, PPP1R12BP1, OR6K4P, CTD-2347I17.1, HSPE1P18, AC073464.11, AK4P6, RP11-262M14.2, SLC24A2, CYCSP20, RP11-319C21.1, CCL3L1, RP11-546B8.5, RP11-560I19.2, SERPINI2, RP11-883G10.1, MAP3K7CL,
RPL3P11, RP11-8P13.1, STAP1, COXFA4L3, RPS18P1, RPSAP1, DEFB1, DAPP1, CR1L, RGPD4, TRIM60, CLPS, AC092155.1, SDHCP4, P2RY14, LRTM2, RPS8P3, HTR3E, AC008074.1, AP001258.5, LRRC37A14P, HSPD1P2, RP4-799P18.5, RPL31P7, CD86,
ACOD1, RPS27P29, ST13P11, RPL36AP45, MAEL, RP11-555K12.1, NACA3P, GTF3AP2, TWF1P1, RP11-759L5.2, SLC25A53, RPL6P25, ST13P19, AC097523.1, RP11-452K12.6, BEND2, CCDC152, FAM204BP, RP11-365F18.3, RPL6P7, HNRNPA1P21, RP1-217P22.2, YES1P1, RPL23AP86, RPL12P8,
GBP3, RP11-367G18.2, ZNF662, LPXN, AC002075.4, RPL7P50, SLC25A33, CTD-2061E19.1, CCNB3P1, CH17-60O17.11, IGHVII-44-2D, RPL19P21, RP11-364B6.2, P2RY10, MS4A6A, RP11-553N16.1, HNRNPA3P10, CTD-2036J7.1, GPR84, AC090286.2, TPMT, PARP11, IL2RA, KLKB1, PIGP,
VMA22, LGALS2, UBA52P8, OLR1, NACA2, CCL3, MUCL1, RPL35P1, ZNF177, SPATA9, RP11-448G4.2, RPL34P34, LILRA3, ISG20, SLC16A10, CCRL2, RPL35P9, ATF7IP2, TNFAIP8, RGS22, LY86, MS4A7, HAVCR2, CH17-8C20.5, DNAJC15,
RP1-181J22.1, IQGAP2, AC020983.5, RP1-89D4.1, ZNF277, RPL12P17, XKR9, AIM2, ITPRID1, RP11-1046B16.1, CD38, BSND, CAMK2B, NDUFAF1, AC018738.2, RPS15AP3, RPL17P49, UBBP3, LRRC74A, RP11-763B22.11, TRGV6, RPL10P14, FABP5P1, RP13-235E23.1, RP11-58K22.2
